Set: RPP2B
Organism: Saccharomyces cerevisiae
Source: YeastEnrichr library PPI Hubs BioGRID 2018
Set type: interaction partners of the named gene

Genes (73):
RPB3, IXR1, TAF5, NOC2, TPK3, NCL1, SRO9, SGF73, VID30, MAK21, TAF9, BFR1, RPL16A, GIS2, MMS22, PHO4, ESP1, CDC15, SKI3, RPD3, SAM50, SPB4, SCP160, KCC4, RPP2A,
UBP13, RPP2B, SGF29, SPT7, TMA46, HSP82, PKH2, TAF12, LSM5, CKA2, LSM1, TMA108, ULP2, RPP1B, PUF3, KIN28, RPP1A, RQC1, DHH1, SBP1, DCP1, RKR1, DCP2, RPN1, RLP7,
SUS1, SEC31, RPP0, GCN5, BRE5, PWP2, PUF6, SNT2, NAB2, ULP1, UBP3, SLA1, RPC82, UGA2, CDC28, SSB1, TOM1, PAT1, TAF6, ORC1, SPT20, IKS1, CKA1
